Transcription factor: SMAD4 (SMAD family member 4)
Species: Homo sapiens
Database: ChEA3 tissue library, circulatory
Content: genes co-expressed with the factor in samples of this tissue

Co-expressed genes (300):
FBXL4, LRIG2, HACE1, ZNF264, SMAD2, ZNF780B, RBM12B, TBL1XR1, ANGEL2, ZNF546, HAPSTR1, ZYG11B, AGO3, KANSL1L, ZBTB44, SLC35A3, PTPN4, ZNF426, MYO9A, ZNF780A, ZNF224, BRWD1, ARIH1, ZNF555, PTEN,
ATAD2B, PDS5B, MED13, PPM1A, UBN2, FBXL20, ELF2, CPLANE1, ZNF280D, CTD-2245F17.3, PTAR1, EPS15, ZNF445, POU2F1, TAOK1, PTBP2, ARID2, DYRK1A, DENND6A, ZNF451, ZMYM2, SCAI, TRIM33, CARF, KIAA0825,
CTDSPL2, SP3, TASOR, TMEM106B, CREB1, TTBK2, PHIP, ZDHHC17, TNRC6B, ZNF347, STXBP4, ALG10B, ZNF611, ZNF568, SBF2, ZNF37A, PUS7L, ZBTB37, ZNF37BP, ZNF529, POLK, CHD9, MLH3, VPS13C, CNTLN,
MKLN1, XRN1, USF3, BAZ2B, NHLRC2, S100PBP, APPL1, ABRAXAS1, DNAJB14, ZNF788P, ZNF638, CACUL1, PLEKHA5, UBXN7, ZNF562, ASPA, SNX13, SFT2D2, SHPRH, INO80D, PIAS2, ZBTB20, ZNF891, MBTD1, ZFP14,
RC3H1, ZNF440, PCCA, KMT2C, ZBTB25, DICER1, DDX17, PPIP5K2, CLASP2, NPHP3, ZNF621, INPP5B, ZNF8, RNF217, ZNF91, EFHC1, PHC3, MTO1, ASB3, N4BP2, ZNF506, HELZ, MORC3, LRCH3, PLEKHA1,
GPATCH2L, ZNF234, MBD5, STARD9, ZNF493, CCDC30, ZNF678, ZC3H11A, RP11-33B1.1, ZNF431, SPOPL, ERBIN, NUFIP2, MRPL42, DGKH, CA5B, RBM27, LNPEP, TULP4, MDM4, RUFY2, POU5F2, BRAF, FBXL3, RP11-504P24.3,
ACAP2, CASD1, KRABD5, ZNF765, CREBZF, ERCC6L2, PFN1P2, CCDC171, SLC60A2, PAPOLG, BMS1P1, EPM2AIP1, ZC3H6, EYS, GK5, METTL15, CYB5R5, EFCAB13, CLOCK, ZDHHC15, HMBOX1, SCAND2P, TTC39B, THAP5, TDRD3,
FAM135A, RP11-307A17.2, CDKL5, DDHD1, ATE1, ZNF148, NCOA2, ZFYVE16, ZNF808, LRRC37BP1, MMS22L, C4BPB, ZNF587, EFCAB6, PPP1CB, ZNF548, RUFY3, PRDM5, GLB1L3, SIKE1, OTULIN, CCDC125, ZNF250, FNTA, CTD-2311M21.2,
ZNF566, ODF2L, CSMD3, STK3, ZNF254, N4BP2L2, KCNV1, KLF12, ERVW-1, CEP350, CNOT2, LHFPL5, PIK3C3, WTIP, ZNF233, SYT15, SLC25A16, FOXN2, NR2C2, TIGD1, PDE6A, BLTP1, CLN5, ZNF383, NSD3,
ZNF200, FGF13, ZNF382, NF1, ZNF736, CCDC122, RIF1, RPAP2, NXNL2, TMEM168, PPP1R12A, LCLAT1, MON2, ZNF292, MAGI2, E2F5, ZNF605, ARID1B, ZNF626, HELB, WHAMMP3, CATSPER2, ZNF708, PCNX1, STK33,
USP34, POLR1HASP, ZNF717, NCOA3, AGO4, EIF4E3, EXOSC6, ZNF141, PCDHA4, ZNF667, ATRX, SSBP2, TRAPPC3L, DCP2, SUZ12P1, ZNF471, CLK4, NOPCHAP1, KLRD1, ATXN3, DELEC1, AL023806.1, DENND4C, SPATA6L, CFAP69,
NFAT5, FER, MAPKAPK5, FTO, GABPB2, TCEANC2, GAB1, RP11-455G16.1, CTD-2554C21.2, USP33, ZNF160, AC024560.3, HIPK3, ANKRD20A19P, FAM241A, TRMT9B, GDAP2, PGBD2, PALS2, USP45, ARL5A, LCOR, JAK2, PANK3, HECTD2
